# aspartate metabolic process

Organism: Escherichia coli K-12
Source: Gene Ontology annotations
Aspect: biological process
Evidence codes: IBA biological aspect of ancestor; IDA direct assay; IEA electronic annotation

The chemical reactions and pathways involving aspartate, the anion derived from aspartic acid, 2-aminobutanedioic acid.

Genes annotated directly (1):
- aspA (aspartate ammonia-lyase): acts upstream of or within, IDA PMID:5000448 | involved in, IEA; IBA

Further genes annotated to more specific terms (7):
- ilvE (branched-chain-amino-acid aminotransferase)
- nadA (quinolinate synthase)
- nadB (L-aspartate oxidase)
- nadC (quinolinate phosphoribosyltransferase (decarboxylating))
- nadD (nicotinate-nucleotide adenylyltransferase)
- nadE (NH3-dependent NAD(+) synthetase)
- tyrB (tyrosine aminotransferase)

Identifier: GO:0006531
Synonyms: aspartate metabolism
Parent terms: is a amino acid metabolic process; is a dicarboxylic acid metabolic process
Child terms with annotated genes: L-aspartate biosynthetic process (2); L-aspartate catabolic process (1); 'de novo' NAD+ biosynthetic process from L-aspartate (5)
